# oxidoreductase activity, acting on a sulfur group of donors, oxygen as acceptor

Organism: Danio rerio
Source: Gene Ontology annotations
Aspect: molecular function
Evidence codes: IEA electronic annotation

Catalysis of an oxidation-reduction (redox) reaction in which a sulfur-containing group acts as a hydrogen or electron donor and reduces oxygen.

Genes annotated directly (1):
- pcyox1l (prenylcysteine oxidase 1 like): enables, IEA

Further genes annotated to more specific terms (7):
ero1a, ero1b, qsox1, qsox2, selenbp1, sumf1, suox

Identifier: GO:0016670
Synonyms: oxidoreductase activity, acting on sulphur group of donors, oxygen as acceptor
Parent terms: is a oxidoreductase activity, acting on a sulfur group of donors
Child terms with annotated genes: prenylcysteine oxidase activity (1); sulfite oxidase activity (1); thiol oxidase activity (4); methanethiol oxidase activity (1); formylglycine-generating oxidase activity (1)
